Solute carrier family 12 member 4 (SLC12A4)
Therapeutic Target Database, literature-reported target

Gene: SLC12A4
Synonyms: hKCC1; KCC1; Erythroid K-Cl cotransporter 1; Electroneutral potassium-chloride cotransporter 1
Function: Mediates electroneutral potassium-chloride cotransport when activated by cell swelling. May contribute to cell volume homeostasis in single cells. May be involved in the regulation of basolateral Cl(-) exit in NaCl absorbing epithelia (By similarity). Isoform 4 has no transport activity.

Drugs by highest clinical status
Investigative: DIOA (inhibitor)
